microRNA set: glycerol biosynthetic process from pyruvate (GO:0046327)
Species: Mus musculus
Database: miEAA, GO Annotations indirect mature

microRNAs (10):
- mmu-miR-329-3p
- mmu-miR-342-3p
- mmu-miR-362-3p
- mmu-miR-377-3p
- mmu-miR-466f-3p
- mmu-miR-466i-3p
- mmu-miR-466q
- mmu-miR-467f
- mmu-miR-669c-3p
- mmu-miR-7001-3p
